autosomal recessive spinocerebellar ataxia 21
Drosophila melanogaster, Alliance of Genome Resources disease annotations

An autosomal recessive cerebellar ataxia that has material basis in homozygous or compound heterozygous mutation in the SCYL1 gene on chromosome 11q13.

Identifier: DOID:0111155
Synonyms: acute infantile liver failure-cerebellar ataxia-peripheral sensory motor neuropathy syndrome; autosomal recessive spinocerebellar ataxia 21 with hepatopathy; CALFAN SYNDROME; SCAR21; SCYL1-RELATED CONDITION
Parent terms: is a autosomal recessive cerebellar ataxia
Evidence codes: IEA electronic annotation

Associated genes (1):
- yata (yata): implicated, CEA (yata<KE2.1>) PMID:19209226 | implicated via orthology, IEA based on SCYL1 (Hsa)
